Compound: rottlerin
Species: Homo sapiens
Database: DSigDB
Evidence: PubChem bioassay activity

Targets (11):
- KAT2A (lysine acetyltransferase 2A): Potency 11.2202 uM
- MAPT (microtubule associated protein tau): Potency 12.5893 uM; Potency 15.8489 uM; Potency 17.7828 uM
- CBX1 (chromobox 1): Potency 12.5893 uM
- USP1 (ubiquitin specific peptidase 1): Potency 41.8398 uM; Potency 56.2341 uM; Potency 79.4328 uM
- TDP1 (tyrosyl-DNA phosphodiesterase 1): Potency 8.9125 uM; Potency 13.3359 uM; Potency 19.7612 uM; Potency 29.8554 uM
- ATM (ATM serine/threonine kinase): Potency 10.0 uM; Potency 29.1921 uM
- RGS4 (regulator of G protein signaling 4): Potency 10.6213 uM
- POLI (DNA polymerase iota): Potency 50.1187 uM
- EHMT2 (euchromatic histone lysine methyltransferase 2): Potency 2.1192 uM; Potency 14.1254 uM
- VDR (vitamin D receptor): Potency 8.9125 uM; Potency 14.1254 uM; Potency 39.8107 uM
- ALDH1A1 (aldehyde dehydrogenase 1 family member A1): Potency 14.1254 uM; Potency 17.7828 uM
